Gene list: DBTRG-05MG
Species: Homo sapiens
Database: Harmonizome dataset COSMIC Cell Line Gene Mutation Profiles
Set type: cell line
Association: gene-cell line associations by mutation of gene in cell line
Measurement: gene mutation by data aggregation

Genes (634):
PIWIL2, CPNE2, GAL3ST4, OR2V2, STAMBPL1, ZFHX3, POT1, LRRIQ1, SYCP2, DRP2, CGNL1, FBXO17, MTA2, TGFB1, LILRB3, CNTN3, TUBGCP6, PPIF, TM4SF18, ABCC11, WDR72, SIGLEC5, PHLDB1, MYH1, PCIF1,
ADGRD1, SLC35A1, TCF19, GSTM4, AMPD1, MYO5B, ARSF, EGFR, DEGS1, HMGB1P1, COL4A5, OR51J1, RC3H2, KCNA10, GPHN, LTBP4, EMP3, KRT82, PCDHGA6, SVEP1, CHRNG, ADGRE2, B2M, PGBD5, GAN,
NBEAL2, PER1, LYST, DHX15, COPG1, CLUH, SCIN, TRPV4, OBSCN, AKAP9, KLHL7, USP40, RGL2, MBD1, GOLGA3, DLEC1, NLRP13, EPHA10, VEZT, OR52E8, ATP2A3, MAST3, RBPMS2, SRSF4, TIAM1,
RNF128, CASS4, MICALL1, PALS2, JAKMIP3, MTHFD1L, NDST4, MGAM, SLC7A10, KLHDC9, PDK4, ZBTB24, LPCAT2, ECM2, ZBTB9, DAG1, AHNAK, KDELR2, PCDHGB3, MUC16, SLMAP, ADGRB2, MAGEB18, TULP2, TRPM8,
USP38, RETREG2, CHD1, FER1L5, SNX19, MMP11, SLC5A6, ZNF157, TAF6L, RARG, TBX5, CDH26, SLC38A8, FZD6, DISP1, IGSF3, RYR1, IL34, NBPF20, NFATC2IP, GIPR, DTX4, PCDHAC1, PSME4, PPP1R3A,
MYO3B, IQUB, ELOB, CD22, DOP1B, ZNF823, LCMT2, LTF, XKR4, FAM47B, ALDOB, ALMS1, DPP8, LRRC49, MUC19, PCSK6, ADCY6, EP400, ZNF782, FLNA, RNF17, DDI2, FAM90A20, KMT2D, SPTY2D1,
HEATR1, DNAH3, LZTS3, ZNF600, SKOR1, RGL4, ATIC, FANCC, SIRT2, RTL8C, ZNF665, BPTF, DCLRE1A, ABHD16B, CYP4X1, WNT11, EXOC7, TMEM132B, PKN1, DSP, MLXIPL, SLC44A3, AQP7, IFI44, CACNB4,
SLC35A4, PRRC1, OR2D3, DHX37, NUMA1, AFF2, PTPRQ, TCHH, NSD2, BCAN, MYO7A, ERAL1, RARRES1, FSTL3, TSC1, OR4X1, ANPEP, DBN1, SIGLEC1, SART3, RPS3, DNAH10, PIGG, GALNT18, ATP6V1B1,
RALGDS, LARGE2, MEF2A, SH2D2A, ITGB7, PCDH12, ADAMTSL1, KLF1, HR, IQCF6, SRBD1, PDE8B, LAGE3, ARHGAP36, POR, TMCC3, FASTKD3, IL12RB2, DNHD1, CYP2C8, PUS3, TBC1D9, IDNK, GGT5, INTS9,
ZNF559, NCOA2, HIPK3, ARHGEF15, SIPA1L3, TMC6, DPP3, MAK, FHOD1, SLC5A7, PKNOX2, MUC6, GORAB, ALKAL2, IGSF22, DAPK1, FAM149A, ARID2, TRIM48, OR5J2, MUC4, TRHDE, KLHDC3, POLR2D, ITGA6,
IL4R, DNAH17, CNST, RORA, TULP1, CHN1, KRT83, COLEC10, SOS2, CDIPT, DCTN4, PNPLA7, ZNF264, DHCR7, MUC5B, SETD1A, ETFDH, TNS2, CCDC62, NPR1, KIAA1671, AXIN1, DLGAP2, KIF17, VCX3B,
CYP4F22, CCL26, TTN, TEX11, FLG2, NOB1, ALDH8A1, EVPL, MTMR1, COQ5, NBAS, MC1R, CCDC180, CADM1, WDR5B, CAND2, AHR, PCNT, ARHGAP20, CCL7, DNAJC15, PCNX3, SRSF9, SLC6A18, OR6C65,
LHX6, OR5M3, RABGEF1, MLH3, SDK2, AATF, DISP3, SLC4A1AP, LILRA6, CAMSAP2, SENP1, ITIH3, CA6, FASTKD5, SARS2, NOTCH1, ATAD5, CHRM1, EXTL1, NOTCH4, TAF1B, HIVEP1, FBN1, TUBGCP2, SH3PXD2A,
PPP4C, PLXNB3, CUL4A, WIZ, ZBTB21, SLC6A15, MARCHF8, KRT33A, RBM20, ACSM5, TP53INP1, IGFL1, KIAA1549, PLA2G4F, GEMIN8, MYH7B, MTERF2, LRP1B, ZSWIM8, HEPHL1, DUS2, IVNS1ABP, FCGBP, KIAA1210, ZNF99,
FN1, SVIL, POLRMT, GIGYF1, GDPD3, ACHE, H2AC13, NUBP1, PALB2, NTRK3, ZCCHC8, GTSE1, AGPS, MYO18B, TGM6, SPECC1L, CATSPERT, PCDHB3, OSGIN2, WNK2, GRM7, SLC26A5, ADAMTSL4, KLK5, AIDA,
GNMT, SBF1, PDXDC1, DYNC2I2, TMPRSS5, B4GALNT4, PJA2, EML1, POP1, AGBL1, BBS2, KCTD8, IZUMO1, SLCO4C1, PGC, ANKRD36, MORC2, OR5T3, MDC1, INTS8, ANK2, MAMLD1, IK, ZNF831, KCNQ1,
LAMC2, OSBP2, CENPN, IL15RA, ZNF646, TCTN3, MAGEA1, CCDC69, RB1CC1, TANC1, PTTG2, NHERF4, PRPF8, DDX41, PHRF1, PACC1, OTUD3, DMBT1, DCTN1, NRDC, SLC6A5, SMURF1, EFCAB3, PDE10A, HLA-A,
POM121L2, VAV1, BRAF, NOMO1, CASP3, GPAA1, GPR179, F8, SHROOM1, SZT2, SACK1A, SLC26A9, KEL, NUP188, SULT1C2, UBE2R2, POC1A, ZNF638, BSN, DNMT1, UNC13B, NUP210, MCPH1, LRRC37A3, FGFR1,
NR1D1, ZNF222, BCL2L14, PILRB, ITIH2, MICU2, UQCRC1, DDX55, CDR1, PRUNE2, CHTF18, PADI3, HYKK, FBLN2, ARHGAP5, CIB4, CYP11A1, OPLAH, SH3KBP1, STAT6, SEC63, NUTM2G, ACADM, RAD54L2, RIPOR1,
SLC26A10P, TTBK2, STRA6, AUP1, BAIAP2L2, TRPM2, TAS2R7, NABP1, SHKBP1, DNMT3B, EXOC1, TMPRSS4, TRPM3, FLII, SCN4A, TOPBP1, CNTNAP3, MUC12, ADGRL3, TEF, PCGF6, KIF21B, REV1, KATNB1, AMELX,
SLITRK5, PKLR, SLCO6A1, GPR149, HAP1, KCNK9, BOD1L1, SLC6A9, MAST4, TMCC2, CCNG2, LRBA, CT47B1, LRP4, ZNF773, GTF3C3, EVC2, EPX, USP25, CACNA1E, ELMOD2, SSX7, CPS1, ZNF43, THSD7A,
TMEM59, MUC5AC, SIAH1, MAP3K3, SMARCA2, PM20D1, SEC31A, ROS1, HTR3E, A2ML1, ALDH1L2, DGCR8, IQCN, LILRA2, ABCA13, DOP1A, ITIH4, GON4L, SLC2A4RG, CMYA5, ARMC8, SPDYE6, PDE3A, UNC93A, NOL8,
CDCA2, ILDR2, NBPF14, EMC1, TTC31, ZNF407, CDS2, PCNX2, VIT, AMIGO1, UQCRB, CNTNAP3B, ADAR, PCSK5, NCKAP1L, IDH3G, PLD2, SPTBN1, PLEKHG4B, RPS6KC1, DDX12P, RPN1, BEST4, IBA57, COL6A2,
RADIL, ITIH5, SLC5A4, BDP1, PRKD3, GCNT2P1, AKR7A3, NPAS3, LAMA5, DAPK2, AVIL, CUX1, TDRD6, CENPF, SYNPO2, RGS6, FBXW8, GALNT17, CAPN14, PDYN, ZDHHC15, SLC41A3, LAMB2, CD82, ZSCAN18,
SLITRK6, MOV10L1, ERMAP, SSBP3, NUP153, IQGAP2, ZP1, SRMS, ARRDC1, GRAMD4, SLC35F4, NPC1L1, MYLK2, DMD, DYRK2, MEP1A, SRRM4, SPEF1, TRMT6, SLIT2, CD300LD, CFAP46, FST, SLC28A1, RASAL1,
FAM135A, BNIP3, ALG13, PTPN11, TRRAP, NR2C1, ZNF672, F13A1, SOHLH1
